Organism: Mus musculus
Source: DIANA-TarBase v9

Targets supported by HITS-CLIP (138):
Prpf8 Dhdh Hipk1 Dst Elp1 Dnajc3 Ciart Nucks1 Chd8 Ankrd1 Lyplal1 Nfkbia Pptc7 Snx18 Prkd3 Tor3a Gspt1 Cbfa2t3 Tmem168 Stk40 Nedd4 Fbxo40 Neurl4 Hk2 Bdh1
Rab11fip5 St7l Svil Mavs Ppp1r3a Prpf18 Sec24d Suz12 Ep300 Mllt6 Ppm1f Ube2j1 Cep152 Ubxn7 Cacnb2 Prkar1a Xdh Ube2l3 Cav1 E130308A19Rik Usp19 Ppargc1a Ndufb6 Ecpas Smad2
Plscr2 Lnx2 Ogt Dennd5a Dis3l Pakap Ddx23 Tln1 Rnf214 Hacd3 Ppp1r12c Mapkapk2 Tnrc6c Yipf6 Csk Hmcn1 Ca8 Tardbp Ttn Piezo1 Mrrf Pdik1l Tmod1 Kmt2a Rnf13
Dsp Dcaf7 Appl1 Rnf14 Paics Corin Frs2 Ap1ar Zfp251 Atp6v1c1 Hsdl2 Msantd4 Patl1 Fbxw2 Mia3 Bambi Decr1 Wipi2 Ccdc141 Adar Nt5c3b Leng8 Eif4a3 Gm45808 Dstyk
Atp2a2 Mrpl45 Alg10 Hrc Camk2d Obscn Shmt2 Dusp16 Dnajb14 Arf1 Csgalnact2 Nexn Per2 Flnc Bod1 Foxo4 Tgfbr1 Prune2 Kif5b Bltp1 Zfp106 Arb2a Thsd7a Fndc3a Zmym2
Ap3b1 Flad1 Abtb2 Klhdc10 C9orf72 Polq Asb15 Trib2 Zdhhc9 Coq6 Meis2 Dnajc18 Phtf2

Targets supported by qCLASH (1):
- Dyrk2 (dual-specificity tyrosine phosphorylation regulated kinase 2)

microRNA: mmu-miR-30a-3p
